GO term: regulation of glutamate secretion, neurotransmission
Species: Xenopus tropicalis
Database: Gene Ontology annotations
Description: Any process that modulates the frequency, rate or extent of glutamate secretion, neurotransmission.
Identifier: GO:1903294
Parent terms: is a regulation of glutamate secretion; is a regulation of neurotransmitter secretion; is a regulation of synaptic transmission, glutamatergic
Regulates: regulates glutamate secretion, neurotransmission
Aspect: biological process
Evidence codes: ISS sequence or structural similarity

Genes annotated directly (1):
- slc38a2 (solute carrier family 38 member 2): acts upstream of or within, ISS
